Organism: Mus musculus
Source: Rat Genome Database disease ontology annotations
Evidence codes: IMP mutant phenotype; ISO sequence orthology

Genes annotated directly (90):
- Adamts17 (ADAM metallopeptidase with thrombospondin type 1 motif 17): ISO from ClinVar PMID:25741868
- Adnp (activity-dependent neuroprotective protein): ISO from ClinVar PMID:25741868
- Aff4 (AF4/FMR2 family, member 4): ISO from ClinVar PMID:25730767
- Atm (ataxia telangiectasia mutated): ISO from ClinVar PMID:10425038
- Atrx (ATRX, chromatin remodeler): IMP PMID:23892236; ISO from ClinVar PMID:10995512
- Atxn7 (ataxin 7): ISO from ClinVar PMID:37091313
- Bmpr1b (bone morphogenetic protein receptor, type 1B): ISO from ClinVar PMID:22374147
- C2cd3 (C2 calcium-dependent domain containing 3): ISO from ClinVar PMID:25741868
- Cacna1a (calcium channel, voltage-dependent, P/Q type, alpha 1A subunit): ISO from ClinVar PMID:25741868
- Clcn1 (chloride channel, voltage-sensitive 1): ISO from ClinVar PMID:10430417
- Col6a3 (collagen, type VI, alpha 3): ISO from ClinVar PMID:28492532
- Crebbp (CREB binding protein): ISO from ClinVar PMID:25741868
- Csnk2a1 (casein kinase 2, alpha 1 polypeptide): ISO from ClinVar PMID:27048600
- Ctsk (cathepsin K): ISO from ClinVar PMID:10074491
- Dhtkd1 (dehydrogenase E1 and transketolase domain containing 1): ISO from ClinVar PMID:28492532
- Dlg4 (discs large MAGUK scaffold protein 4): ISO from ClinVar PMID:25741868
- Dock7 (dedicator of cytokinesis 7): ISO from ClinVar PMID:25741868
- Donson (downstream neighbor of SON): ISO from ClinVar PMID:25741868
- Dync2h1 (dynein cytoplasmic 2 heavy chain 1): ISO from ClinVar PMID:25741868
- Ecel1 (endothelin converting enzyme-like 1): ISO from ClinVar PMID:23261301
- Eln (elastin): ISO from ClinVar PMID:28492532
- Fam177a (family with sequence similarity 177, member A): ISO from ClinVar PMID:25741868
- Fbln5 (fibulin 5): ISO from ClinVar PMID:25741868
- Fbn1 (fibrillin 1): ISO from ClinVar PMID:10647894
- Fbxw11 (F-box and WD-40 domain protein 11): ISO from ClinVar PMID:25741868
- Fgfr3 (fibroblast growth factor receptor 3): ISO from ClinVar PMID:10053006
- Flnb (filamin, beta): ISO from ClinVar PMID:25741868
- Gdap1 (ganglioside-induced differentiation-associated-protein 1): ISO from ClinVar PMID:20232219
- Gdf5 (growth differentiation factor 5): ISO from ClinVar PMID:12121354
- Gjb2 (gap junction protein, beta 2): ISO from ClinVar PMID:10508996
- Gli3 (GLI-Kruppel family member GLI3): ISO from ClinVar PMID:20672375
- Gnas (GNAS complex locus): ISO from ClinVar PMID:10980525; ISO from CTD PMID:12719376
- Hdac4 (histone deacetylase 4): ISO from CTD PMID:20691407
- Hdac8 (histone deacetylase 8): ISO from ClinVar PMID:21320778
- Hoxd13 (homeobox D13): ISO PMID:12649808
- Ift43 (intraflagellar transport 43): ISO from ClinVar PMID:21378380
- Igf1r (insulin-like growth factor I receptor): ISO from ClinVar PMID:25741868
- Ihh (Indian hedgehog): ISO from ClinVar PMID:25741868
- Kcnc3 (potassium voltage gated channel, Shaw-related subfamily, member 3): ISO from ClinVar PMID:35169784
- Kdm5b (lysine demethylase 5B): ISO from ClinVar PMID:25741868
- Kmt2a (lysine (K)-specific methyltransferase 2A): ISO from ClinVar PMID:22795537
- Kmt2c (lysine (K)-specific methyltransferase 2C): ISO from ClinVar PMID:25741868
- Kmt2d (lysine (K)-specific methyltransferase 2D): ISO from ClinVar PMID:22126750
- Larp7 (La ribonucleoprotein 7, transcriptional regulator): ISO from ClinVar PMID:25741868
- Ltbp2 (latent transforming growth factor beta binding protein 2): ISO from ClinVar PMID:25741868
- Mecp2 (methyl CpG binding protein 2): ISO from ClinVar PMID:25741868
- Med12 (mediator complex subunit 12): ISO from ClinVar PMID:25741868
- Med25 (mediator complex subunit 25): ISO from ClinVar PMID:25741868
- Mycn (Mycn proto-oncogene, bHLH transcription factor): ISO from ClinVar PMID:25741868
- Naglu (alpha-N-acetylglucosaminidase (Sanfilippo disease IIIB)): ISO from ClinVar PMID:37091313
- Nipbl (NIPBL cohesin loading factor): ISO from ClinVar PMID:25741868
- Notch1 (notch 1): ISO from ClinVar PMID:25741868
- Npr2 (natriuretic peptide receptor 2): ISO from ClinVar PMID:15146390
- Nxn (nucleoredoxin): ISO from ClinVar PMID:25741868
- Ofd1 (OFD1, centriole and centriolar satellite protein): ISO from ClinVar PMID:25741868
- Opa1 (OPA1, mitochondrial dynamin like GTPase): ISO from ClinVar PMID:25741868
- Pde3a (phosphodiesterase 3A, cGMP inhibited): ISO from ClinVar PMID:25961942
- Pogz (pogo transposable element with ZNF domain): ISO from ClinVar PMID:21518873
- Prmt7 (protein arginine N-methyltransferase 7): ISO from ClinVar PMID:25741868
- Prx (periaxin): ISO from ClinVar PMID:25741868
- Ptch1 (patched 1): ISO from ClinVar PMID:25637381
- Pten (phosphatase and tensin homolog): ISO from ClinVar PMID:25741868
- Pygm (muscle glycogen phosphorylase): ISO from ClinVar PMID:16199547
- Rere (arginine glutamic acid dipeptide (RE) repeats): ISO from ClinVar PMID:25741868
- Rhoa (ras homolog family member A): ISO from ClinVar PMID:25741868
- Rybp (RING1 and YY1 binding protein): ISO from ClinVar PMID:25741868
- Sall1 (spalt like transcription factor 1): ISO from ClinVar PMID:28492532
- Sbf1 (SET binding factor 1): ISO from ClinVar PMID:37091313
- Scaper (S phase cyclin A-associated protein in the ER): ISO from ClinVar PMID:25741868
- Scn8a (sodium channel, voltage-gated, type VIII, alpha): ISO from ClinVar PMID:25741868
- Sh3tc2 (SH3 domain and tetratricopeptide repeats 2): ISO from ClinVar PMID:25741868
- Sin3a (SIN3 transcription regulator family member A): ISO from ClinVar PMID:25741868
- Slc26a2 (solute carrier family 26 (sulfate transporter), member 2): ISO PMID:21155763
- Smad4 (SMAD family member 4): ISO from CTD PMID:22158539
- Snx14 (sorting nexin 14): ISO from ClinVar PMID:25439728
- Sox9 (SRY (sex determining region Y)-box 9): ISO from ClinVar PMID:25741868
- Srcap (Snf2-related CREBBP activator protein): ISO from ClinVar PMID:23621943
- Tlk2 (tousled-like kinase 2 (Arabidopsis)): ISO from ClinVar PMID:29861108
- Tmem67 (transmembrane protein 67): ISO from ClinVar PMID:19466712
- Trio (triple functional domain (PTPRF interacting)): ISO from ClinVar PMID:25741868
- Trip11 (thyroid hormone receptor interactor 11): ISO from ClinVar PMID:25741868
- Trps1 (transcriptional repressor GATA binding 1): ISO from ClinVar PMID:11112658
- Trpv4 (transient receptor potential cation channel, subfamily V, member 4): ISO from ClinVar PMID:19232556
- Tspear (thrombospondin type laminin G domain and EAR repeats): ISO from ClinVar PMID:24033266
- Ttn (titin): ISO from ClinVar PMID:23396983
- Ttr (transthyretin): ISO from ClinVar PMID:25741868
- Wdr19 (WD repeat domain 19): ISO from ClinVar PMID:22019273
- Wdr35 (WD repeat domain 35): ISO from ClinVar PMID:25741868
- Wdr44 (WD repeat domain 44): ISO from ClinVar PMID:25741868
- Zfyve26 (zinc finger, FYVE domain containing 26): ISO from ClinVar PMID:25741868

Genes annotated directly: ISO from ClinVar (12):
Ankrd11, Arid1a, Bcor, Ints1, Kcnk3, Mbd5, Mef2c, Mtor, Naa15, Pou3f2, Rbpj, Ror2

Further genes annotated to more specific terms (11):
Ank2, Bmp2, Chst11, Chsy1, Hdac6, Nog, Pth1r, Pthlh, Rad51, Runx2, Shh

Disease: brachydactyly
A dysostosis characterized by short fingers and toes.
Identifier: DOID:0050581
Synonyms: brachydactylia; brachydactylias; brachydactylism
Parent terms: is a dysostosis; is a Congenital Limb Deformities
Child terms with annotated genes: acrocapitofemoral dysplasia (1); brachydactyly-syndactyly syndrome (1); fibular hypoplasia and complex brachydactyly (3); temtamy preaxial brachydactyly syndrome (1); multiple synostoses syndrome 1 (2); brachydactyly type A1 (4); brachydactyly type A2 (3); brachydactyly type A4 (1); brachydactyly type B1 (1); brachydactyly type C (1); brachydactyly type D (1); brachydactyly type B2 (1); hypertension and brachydactyly syndrome (1); metaphyseal dysplasia-maxillary hypoplasia-brachydactyly syndrome (1); chondrodysplasia with platyspondyly, distinctive brachydactyly, hydrocephaly, and microphthalmia (1); Brachydactyly, Type E (6); Digital Arthropathy-Brachydactyly, Familial (1); OSTEOCHONDRODYSPLASIA, BRACHYDACTYLY, AND OVERLAPPING MALFORMED DIGITS (1)
